# TG(18:3(6Z,9Z,12Z)/18:4(6Z,9Z,12Z,15Z)/22:6(4Z,7Z,10Z,13Z,16Z,19Z))

Organism: Homo sapiens
Source: Harmonizome dataset HMDB Metabolites of Enzymes
Set type: metabolite
Association: protein-metabolite associations by manual literature curation
Measurement: association by literature curation

Genes (34):
LIPG PNPLA3 MOGAT1 PLB1 PNLIPRP2 CPT1B DGAT1 CETP MOGAT2 P4HB SLC27A1 LIPC APOB APOE CPT1A CD36 PNLIPRP1 CEL MGLL PNPLA4 DGAT2 LIPF MOGAT3 LIPE CES1
APOA5 APOA1 APOC3 LPL APOA4 PNLIP MTTP CPT2 LIPA

Link: http://www.hmdb.ca/metabolites/HMDB53193
